Disease: angiokeratoma
Species: Xenopus laevis
Database: Alliance of Genome Resources disease annotations
Description: A vascular, horny neoplasm of the skin characterized by TELANGIECTASIS and secondary epithelial changes including acanthosis and hyperkeratosis.
Identifier: DOID:479
Synonyms: angiokeratoma of skin; Angiokeratomas; cutaneous angiokeratoma; skin angiokeratoma
Parent terms: is a skin hemangioma; is a Vascular Tissue Neoplasms
Evidence codes: IEA electronic annotation

Associated genes (2):
- naga.S (N-acetylgalactosaminidase, alpha- S homeolog): implicated via orthology, IEA based on NAGA (Hsa)
- naga.L (N-acetylgalactosaminidase, alpha- L homeolog): implicated via orthology, IEA based on NAGA (Hsa)
